Set: GEMIN4
Species: Homo sapiens
Database: Harmonizome dataset NURSA Protein-Protein Interactions
Description: gem (nuclear organelle) associated protein 4. The product of this gene is part of a large complex localized to the cytoplasm, nucleoli, and to discrete nuclear bodies called Gemini bodies (gems). The complex functions in spliceosomal snRNP assembly in the cytoplasm, and regenerates spliceosomes required for pre-mRNA splicing in the nucleus. The encoded protein directly interacts with a DEAD box protein and several spliceosome core proteins. Alternatively spliced transcript variants have been described, but their biological validity has not been determined. [provided by RefSeq, Jul 2008] (NCBI Entrez Gene Database, 50628)
Link: http://www.ncbi.nlm.nih.gov/gene/50628
Set type: interacting protein
Association: protein-protein associations by co-occurrence of proteins in complexes recovered using IP-MS
Measurement: protein complex by immuno-precipitation followed by mass spectrometry

Genes (5):
- DDX20 (DEAD-box helicase 20)
- GEMIN5 (gem nuclear organelle associated protein 5)
- SMN1 (survival of motor neuron 1, telomeric)
- LIMS2 (LIM zinc finger domain containing 2)
- DNAH7 (dynein axonemal heavy chain 7)
